GO term: telomeric repeat DNA binding
Species: Nakaseomyces glabratus CBS 138
Database: Gene Ontology annotations
Description: Any molecular function by which a gene product interacts selectively and non-covalently with a telomeric DNA repeat sequence.
Identifier: GO:0042162
Synonyms: telomeric repeat binding
Parent terms: is a sequence-specific DNA binding
Child terms with annotated genes: double-stranded telomeric DNA binding (1)
Aspect: molecular function
Evidence codes: IEA electronic annotation

Genes annotated directly (2):
- YKU70 (ATP-dependent DNA helicase YKU70): enables, IEA
- TBF1 (Tbf1p): enables, IEA
